regulation of fertilization (GO:0080154)
Mus musculus, miEAA, GO Annotations indirect mature

microRNAs (4):
mmu-miR-466d-5p, mmu-miR-466k, mmu-miR-466i-5p, mmu-miR-466l-5p
